Transcription factor: ZSCAN31 (zinc finger and SCAN domain containing 31)
Species: Homo sapiens
Database: ChEA3 tissue library, upper GI
Content: genes co-expressed with the factor in samples of this tissue

Co-expressed genes (300):
AC009965.1, RP5-1136G2.1, RP11-136C24.1, SPDYE20P, AP000620.1, RPL9P5, SNRPGP8, KB-1683C8.1, RPL34P21, IPO7P2, RPL35P3, RP1-182O16.1, RP11-467M13.3, PRR32, GABRG2, GRAPL, BANK1, TPBG, EFHC2, GAPDHP73, TMEM74, ASPRV1, CFAP77, SCB-64M4.1, RP11-229P13.27,
CLEC4D, CH17-60O17.11, IGHVII-44-2D, RP11-380G5.3, RP11-388B24.4, CSF2, CACNA1D, NRBP1, RP11-444E17.6, DNAAF8, ADAMTS6, KCND1, ST3GAL3, ABCC6P1, PPIAP22, KLHL4, RGS4, DPP10, LRRC57, ETAA1, APOBEC4, LIN7A, CIPC, CTD-2410N18.1, NXF1,
RGS7BP, MTND4P13, IPCEF1, KLF2P1, EEF1B2P2, KLHL31, TOR1AIP1, BCHE, PRKCQ, KRTAP9-6, NR3C2, RPS18P9, POM121L7P, TYW1, EXOC3L2, TEX15, AGER, SBSPON, TMEM220, RP11-204M4.2, OR7E36P, AC007325.1, ZNHIT2, RHEX, HEXIM2,
APLP2, RP13-104F24.3, OR7E109P, RP5-1052I5.2, PTCD3, PWWP3B, CC2D2A, DUSP1, TNF, ISOC1, RP11-290L7.5, KLHDC7B, APEX2, BTNL8, AC023491.2, POU3F1, RPL21P1, EEF1A1P25, DLL4, RP11-151F5.2, RP11-157G21.2, ANXA2R, SLC39A3, RP11-548K12.2, CD300LB,
IL15RA, HHEX, RP11-101O6.2, EAF2, CHRDL2, RPL13P2, FOLR2, TOB1, TNN, ZNF521, DPY19L2P1, MS4A6A, RNASE1, ZNF534, MRPS36P1, WI2-1896O14.1, ADGRG5, KCNK3, RASIP1, CTC-563A5.4, FHIP1B, SOX8, PCDH20, FBXO28, LYVE1,
NAXE, FPR1, RRAD, IQGAP2, TIGD7, HPGDS, CEP68, ATP1B2, WDR72, WDFY4, SEC24B, ZNF189, GABRB3, TRPT1, ING2, PJVK, IL4I1, IL10RA, SLAIN1, CCR5, RNF144B, RPS10P3, TINF2, SHOC2, DBT,
CLTRN, MS4A4A, BMF, SGCD, SDR16C6P, DPH3, RP11-457M11.6, COL19A1, MAPKAPK3, ZFP3, CYTH4, SMARCA5, SLC35F5, AKAP7, TBX5, FOXF1, PDSS1, RPS4XP10, RINL, RP11-368M16.6, ATP5PB, GSAP, CD40LG, GPR183, OSR1,
TLK2, P2RY14, TLR1, NKX6-1, DEFB109D, LTC4S, PLCZ1, HSPA8P14, LUZP1, SLC2A12, RP2, HLA-DPB2, CASS4, ULK1, XXBAC-B562F10.12, H3P36, ZNF518B, PLD4, AC010733.5, TFEC, RPS4XP23, GTF2H2B, TACR2, F13A1, RELL1,
RPL23P11, RP1-96H9.5, AACSP1, TBCB, DPF1, VSIG4, WWC3, CDH18, UQCC5, CAMSAP3, ARSA, RANBP10, SLC39A12, CTNS, ANXA7, LDHC, ORC5, CTA-276O3.4, RP11-10L12.2, SURF1, PPP2R5B, SNX20, TRNAU1AP, TMEM240, KIT,
OR5C1, UVRAG, XXBAC-BPG181M17.5, KLHL10, RP11-554L12.2, PPIHP1, WDR47, NF1P12, RP11-719K4.3, GNPTG, RP11-447H19.3, ERICH6, CTD-2647E9.1, SCN4B, CSF1R, GS1-44D20.1, RP11-568G11.4, MTCO1P14, ZNF488, CNN2P9, GDF10, GPR171, RGS18, SLC25A5P2, S1PR3,
KRTAP1-5, AC074367.1, KIF26B, MAGEE2, ST3GAL2, CTD-3138B18.4, P3H2, RP11-613E4.5, C4orf50, COX6A1P2, NXNL2, UPF3AP1, MTX3, CTD-2651B20.4, MED11, UBA3, FICD, LIPN, CTD-2290C23.2, RPL14P5, AFTPH, FKBP4P1, BRD7P4, RP5-877J2.1, ELOVL2,
RNASE6, TP53INP1, LIPT1, RP11-674I16.2, PDSS1P1, WAS, NAALADL1, VMO1, UBTD1, MCUR1, CYP2D6, HIBADH, ADRB3, UQCC3, SOCS3, RP3-522P13.1, RP3-393P12.1, RP11-96C23.11, CFAP95, SIPA1, PLEKHO2, AC008074.1, CACNB2, AL353898.1, PTCHD4
